Organism: Homo sapiens
Source: Enrichr library Virus-Host PPI P-HIPSTer 2020
Set type: human proteins that interact, or are predicted to interact, with a virus or viral protein
Resource: http://phipster.org/

Genes (534):
A8MQB9 A8MYG8 AAK1 ABL1 ABL2 ACAP2 ACVR1 ACVR1B ACVR1C ACVR2B ADCK1 ADCK2 ADCK5 AGAP1 AKT1 ALK ANKAR ANKDD1A ANKDD1B ANKEF1 ANKIB1 ANKK1 ANKLE1 ANKMY2 ANKRD10
ANKRD13C ANKRD18B ANKRD20A2P ANKRD20A3P ANKRD20A5P ANKRD20A8P ANKRD24 ANKRD26 ANKRD29 ANKRD31 ANKRD33B ANKRD34A ANKRD34B ANKRD35 ANKRD36 ANKRD36B ANKRD36C ANKRD37 ANKRD49 ANKRD50 ANKRD55 ANKRD61 ANKRD65 ANKRD66 ANKS3
ANKS4B ANKS6 APP ARAF ARHGAP20 ASB10 ASB12 ASB14 ASB15 ASB18 ASB4 ASB6 ASB7 ASB8 ASB9 ASZ1 ATM AURKA AXL BAG3 BARD1 BCR BLK BMPR1B BMPR2
BMX BRAF BRCA1 BRSK1 BTK C1QBP CAB39 CAB39L CABLES1 CABLES2 CAMK1 CAMK1D CAMK2A CAMK2B CAMK2G CAMK4 CAMKK1 CAMKK2 CAMKV CAMTA2 CCNA1 CCNA2 CCNB1 CCNC CCND1
CCND2 CCND3 CCNE1 CCNG1 CCNG2 CCNI2 CCNL2 CCNO CCNP CCNQP1 CCNT1 CCNY CCNYL1 CCNYL2 CCNYL3 CD8A CDK1 CDK2 CDK20 CDK4 CDK5 CDK5R1 CDK5R2 CDK6 CDK7
CDK8 CDK9 CDKL2 CDKL4 CDKL5 CDKN2A CHEK1 CHUK CIT CLK1 CNPPD1 CNTD1 COQ8A CPNE7 CSK CSNK1A1 CSNK1A1L CSNK1D CSNK1E CSNK1G1 CSNK1G2 CSNK1G3 CSNK2A1 CSNK2A2 CSNK2A3
CSNK2B CTDP1 CUL3 DAAM1 DAPK1 DAPK2 DAPK3 DCLK1 DCLK2 DDR1 DIAPH1 DIPK1A DIPK1B DIPK1C DIPK2A DIPK2B DSTYK DUSP10 DYNLL1 DYRK1A DYRK1B DYRK4 EGFR EIF2AK2 EIF4A3
ELAVL1 ENAH EP300 EPHA10 EPHA2 EPHA3 EPHA4 EPHA6 EPHA7 EPHA8 EPHB2 EPHB3 EPS15 ERBB2 ERBB3 ERBB4 ERN2 ESPN ESPNL ESR1 EVL EZR FANK1 FASLG FEM1A
FES FGFR1 FGFR2 FGFR3 FGFR4 FGR FLT4 FN1 FRK FRMD4B FRMPD2 FYN G3BP1 G3BP2 GAB2 GABPB1 GABPB2 GAPDH GIN1 GIT2 GLIS3 GPANK1 GRAPL GRB2 GRK1
GRK2 GRK5 GSK3A GSK3B GTF2A2 GUCY2F HACE1 HCK HDAC1 HGS HIPK3 HIPK4 HNRNPA2B1 HSP90AA1 HSPA4 IBTK IFT57 IGF1R ILK INSR INVS IRAK1 IRAK4 IRS1 IRS2
IRS4 ITGA4 ITK JAK1 JAK2 JAK3 KANK4 KDR KIT KSR1 LATS1 LATS2 LCK LILRB1 LIMK1 LMTK3 LRRK2 LY6G6F LYN MAFF MAK MAP2K1 MAP2K2 MAP2K3 MAP2K5
MAP2K7 MAP3K1 MAP3K10 MAP3K11 MAP3K14 MAP3K15 MAP3K19 MAP3K2 MAP3K3 MAP3K4 MAP3K5 MAP3K7 MAP3K8 MAP4K1 MAP4K2 MAP4K5 MAPK1 MAPK10 MAPK14 MAPK15 MAPK3 MAPK4 MAPK6 MAPK7 MAPK8
MAPK8IP1 MAPK8IP3 MAPKAPK2 MAPKAPK5 MARK2 MARK3 MARK4 MAST1 MAST4 MATK MET MEX3C MKNK1 MMS19 MSN MUSK MYH9 MYLK MYLK3 MYLK4 MYO3B NEK10 NEK3 NEK4 NEK5
NEK6 NEK7 NEK9 NFKB1 NFKB2 NIM1K NLK NOTCH1 NOTCH4 NPM1 NPR1 NRBP2 NRK NTRK1 NUAK1 NUAK2 NUDT12 OMG OSBPL1A OXSR1 PAK1 PAK2 PAK4 PARD3B PASK
PCLO PDE4D PDGFRA PDGFRB PDIK1L PDPK1 PDPK2P PEAK1 PFAS PFKFB1 PHKG1 PHKG2 PIM1 PIM3 PKDCC PKM PKN1 PKN3 PLA2G2A PLA2G2C PLA2G2D PLA2G2F PLA2G6 PLK1 PLK2
PLK5 PLS3 PNCK POTED POTEE POTEJ PPFIA2 PPFIA4 PPP1R12A PPP1R12B PPP1R12C PPP1R16A PPP1R27 PRKAA1 PRKAB1 PRKAB2 PRKACA PRKACB PRKAR1B PRKAR2A PRKAR2B PRKCA PRKCB PRKCD PRKCE
PRKCG PRKCI PRKCQ PRKCZ PRKD1 PRKD2 PRKD3 PRKG1 PRKX PRKY PSKH1 PSKH2 PSMD4 PTK2 PTK2B PTK6 PTPN7 PTPRR PXK Q5T2P9 RAD23B RAF1 RAI14 RAPH1 RB1
RBL1 RBL2 RET RIPK1 RIPK2 RNASEL RNF166 ROS1 RPS6KA1 RPS6KA2 RPS6KA4 RPS6KA6 RPS6KB1 RPS6KC1 RPS6KL1 RSKR RYK SBK1 SBK2 SBK3 SCYL1 SCYL2 SCYL3 SFN SGK2
SGK3 SH2B2 SHF SIK2 SIK3 SIRT1 SLF1 SNRK SPEG SQSTM1 SRC SRMS SRPK2 SSH2 STAT1 STAT3 STK11 STK17A STK24 STK25 STK26 STK3 STK32A STK32B STK32C
STK33 STK39 STK4 STKLD1 STRADB SUMO1 SUMO2 SYK TANC2 TAOK1 TAP2 TARS1 TBCK TEC TESK1 TESK2 TEX14 TGFBR1 TGFBR2 TNK1 TNK2 TNNI3K TP53 TRIB1 TRIB2
TRIB3 TRIM28 TRPA1 TRPC5 TSSK2 TSSK3 TSSK6 TTBK1 TTN TUBB TYK2 UBC UBD UIMC1 ULK1 ULK2 ULK3 ULK4 USH1G USP39 VCAM1 VCP VCPIP1 WEE2 YES1
YWHAB YWHAE YWHAG YWHAH YWHAQ YWHAZ ZDHHC13 ZFAND2B ZNHIT2

Set: Cercopithecine betaherpesvirus 5 tegument serine/threonine protein kinase (gene: UL97)
